PMC8175556-42003 2021 2140 MOESM6 ESM.txt--STAT5A STAT5A
Homo sapiens, Enrichr library Rummagene transcription factors

Study: PMC8175556
Set type: gene sets mined from supplementary tables of open-access papers
Resource: https://rummagene.com/

Genes (27):
- ACOX1 (acyl-CoA oxidase 1)
- ARHGAP29 (Rho GTPase activating protein 29)
- AXL (AXL receptor tyrosine kinase)
- BMP1 (bone morphogenetic protein 1)
- CDH13 (cadherin 13)
- CDR2 (cerebellar degeneration related protein 2)
- COPA (coat protein complex I subunit alpha)
- DNAJA1 (DnaJ heat shock protein family (Hsp40) member A1)
- EIF3D (eukaryotic translation initiation factor 3 subunit D)
- FXN (frataxin)
- GPR3 (G protein-coupled receptor 3)
- MPZL2 (myelin protein zero like 2)
- NHP2 (NHP2 ribonucleoprotein)
- NOL3 (nucleolar protein 3)
- ONECUT1 (one cut homeobox 1)
- PDHA1 (pyruvate dehydrogenase E1 subunit alpha 1)
- PIM1 (Pim-1 proto-oncogene, serine/threonine kinase)
- RHOH (ras homolog family member H)
- RRP9 (ribosomal RNA processing 9, U3 small nucleolar RNA binding protein)
- SDHC (succinate dehydrogenase complex subunit C)
- SLC25A1 (solute carrier family 25 member 1)
- SS18 (SS18 subunit of BAF chromatin remodeling complex)
- STAG1 (STAG1 cohesin complex component)
- TIMP2 (TIMP metallopeptidase inhibitor 2)
- TPD52L1 (TPD52 like 1)
- TUBB2B (tubulin beta 2B class IIb)
- XRCC3 (X-ray repair cross complementing 3)
